chloroplast thylakoid membrane
Arabidopsis thaliana, Gene Ontology annotations

The pigmented membrane of a chloroplast thylakoid. An example of this component is found in Arabidopsis thaliana.

Identifier: GO:0009535
Parent terms: is a organelle outer membrane; is a plastid thylakoid membrane; part of chloroplast thylakoid
Child terms with annotated genes: chloroplast thylakoid membrane protein complex (18)
Aspect: cellular component
Evidence codes: HDA high-throughput direct assay; IBA biological aspect of ancestor; IDA direct assay; IEA electronic annotation; IMP mutant phenotype; ISS sequence or structural similarity; TAS traceable author statement

Genes annotated directly (330):
- ACA4: located in, HDA PMID:14729914
- ACR11: located in, HDA PMID:15322131
- ACR12: located in, HDA PMID:15322131
- ALB3 (63 kDa inner membrane family protein): is active in, IBA | located in, IDA PMID:10636840; HDA PMID:15322131; IDA PMID:16595657; IDA PMID:28213560; 1 more
- ALB4: is active in, IBA | located in, IDA PMID:16595657; IDA PMID:28684427; IEA
- AOC1: located in, HDA PMID:15322131
- AOC2: located in, HDA PMID:15322131
- AOS: located in, HDA PMID:15322131
- APE1: located in, HDA PMID:15322131
- APG2: is active in, IBA | located in, IDA PMID:19207210; IEA
- AT1G06690: located in, HDA PMID:15322131
- AT1G12250: located in, HDA PMID:14729914; HDA PMID:15322131
- AT1G14345: located in, HDA PMID:15322131
- AT1G16790: located in, HDA PMID:15322131
- AT1G18170: located in, HDA PMID:15322131
- AT1G22700: is active in, IBA | located in, HDA PMID:15322131; IEA
- AT1G33810: located in, HDA PMID:15322131
- AT1G42960 (inner membrane localized protein): located in, HDA PMID:14729914; HDA PMID:15322131
- AT1G50020: located in, HDA PMID:15322131
- AT1G51110: located in, HDA PMID:15322131
- AT1G51400: located in, HDA PMID:14729914
- AT1G52220: is active in, IBA | located in, HDA PMID:14729914; HDA PMID:15322131; IEA
- AT1G54500: located in, HDA PMID:14729914; HDA PMID:15322131
- AT1G54520: located in, IDA PMID:29016945; IEA
- AT1G64150 (Uncharacterized protein family (UPF0016)): is active in, IBA | located in, IDA PMID:27020959
- AT1G64510: located in, HDA PMID:14729914
- AT1G71480: located in, HDA PMID:15322131
- AT1G71500: located in, HDA PMID:14729914; HDA PMID:15322131; IDA PMID:25511433
- AT1G72640: located in, HDA PMID:15322131
- AT1G73110: located in, HDA PMID:15322131
- AT1G73885 (AT-rich interactive domain protein): located in, HDA PMID:14729914; HDA PMID:15322131
- AT1G74470: located in, HDA PMID:15322131
- AT1G74640: located in, HDA PMID:15322131
- AT1G76450: is active in, IBA | located in, HDA PMID:14729914
- AT1G78915: located in, HDA PMID:15322131
- AT1G80030: located in, HDA PMID:15322131
- AT2G01870: located in, HDA PMID:15322131
- AT2G10940: located in, HDA PMID:15322131
- AT2G17972: located in, HDA PMID:15322131
- AT2G21160: located in, HDA PMID:15322131
- AT2G21530 (SMAD/FHA domain-containing protein): located in, HDA PMID:15322131
- AT2G22360: located in, HDA PMID:15322131
- AT2G24020: located in, HDA PMID:15322131
- AT2G25625: is active in, IBA | located in, IDA PMID:25538186; IEA
- AT2G26500: located in, HDA PMID:15322131
- AT2G27290: located in, HDA PMID:15322131
- AT2G29180: located in, HDA PMID:15322131
- AT2G31040: is active in, IBA | located in, IDA PMID:24664203; IEA
- AT2G34460: located in, HDA PMID:15322131
- AT2G35490: located in, HDA PMID:14729914; HDA PMID:15322131
- AT2G36145: located in, HDA PMID:15322131
- AT2G37220 (RNA-binding (RRM/RBD/RNP motifs) family protein): located in, HDA PMID:14729914
- AT2G37230: located in, HDA PMID:15322131
- AT2G42220: located in, HDA PMID:15322131
- AT2G42975: located in, HDA PMID:15322131
- AT2G43630 (nucleusenvelope protein): located in, HDA PMID:15322131
- AT2G44920: located in, HDA PMID:15322131
- AT2G45180: located in, HDA PMID:15322131
- AT3G03920: located in, HDA PMID:15322131
- AT3G07700: located in, IDA PMID:24117441; IEA
- AT3G09050: located in, HDA PMID:15322131
- AT3G10060: located in, HDA PMID:14729914
- AT3G10130: located in, HDA PMID:15322131
- AT3G15110: located in, HDA PMID:15322131
- AT3G15520: located in, HDA PMID:14729914; HDA PMID:15322131
- AT3G15640: located in, HDA PMID:14729914
- AT3G23840: located in, HDA PMID:14729914
- AT3G25480: located in, HDA PMID:15322131; IEA
- AT3G26070: located in, HDA PMID:14729914; HDA PMID:15322131
- AT3G26080: located in, HDA PMID:14729914
- AT3G26580: located in, HDA PMID:15322131
- AT3G27110: colocalizes with, IDA PMID:27895226
- AT3G46610: located in, IDA PMID:29891689; IEA
- AT3G47070: located in, HDA PMID:14729914; HDA PMID:15322131; ISS PMID:12524456
- AT3G49720: located in, HDA PMID:15322131
- AT3G51510: located in, HDA PMID:14729914; HDA PMID:15322131
- AT3G52230: located in, HDA PMID:14729914; HDA PMID:15322131
- AT3G53470: located in, HDA PMID:15322131
- AT3G53560: located in, HDA PMID:15322131
- AT3G56010: located in, HDA PMID:15322131
- AT4G01150: is active in, IBA | located in, HDA PMID:14729914; HDA PMID:15322131; IEA
- AT4G02530: located in, HDA PMID:14729914; HDA PMID:15322131
- AT4G13010: located in, HDA PMID:15322131
- AT4G13200: is active in, IBA | located in, HDA PMID:14729914; IDA PMID:30976809
- AT4G22240: located in, HDA PMID:14729914; HDA PMID:15322131
- AT4G27700: located in, HDA PMID:15322131
- AT4G28025: located in, HDA PMID:15322131
- AT4G37920: located in, HDA PMID:15322131
- AT4G38100: is active in, IBA | located in, HDA PMID:15322131; IEA
- AT4G39960: located in, HDA PMID:15322131
- AT5G02160: located in, HDA PMID:15322131; IDA PMID:29720990
- AT5G03880: located in, HDA PMID:15322131
- AT5G07020: is active in, IBA | located in, HDA PMID:15322131; IDA PMID:25846821; IEA
- AT5G08050: located in, HDA PMID:14729914; HDA PMID:15322131
- AT5G08540: located in, HDA PMID:15322131
- AT5G13410: located in, HDA PMID:15322131
- AT5G14910: located in, HDA PMID:14729914
- AT5G16660: located in, HDA PMID:14729914
- AT5G18180: located in, HDA PMID:15322131
- AT5G19390: located in, HDA PMID:15322131
- AT5G23890: located in, HDA PMID:15322131
- AT5G28750: is active in, IBA | located in, HDA PMID:15322131; IEA
- AT5G35170 (adenylate kinase family protein): located in, HDA PMID:15322131
- AT5G37360: located in, HDA PMID:15322131
- AT5G42070: located in, HDA PMID:15322131
- AT5G42765: located in, HDA PMID:14729914
- AT5G51540: located in, HDA PMID:15322131
- AT5G52780 (transmembrane protein, putative (DUF3464)): located in, HDA PMID:15322131
- AT5G53490: located in, HDA PMID:14729914
- ATHM2: located in, HDA PMID:14729914
- atpA: located in, HDA PMID:14729914; HDA PMID:15322131; IEA
- atpB: located in, HDA PMID:14729914; HDA PMID:15322131; IEA
- ATPC1: located in, HDA PMID:14729914; HDA PMID:15322131; IEA
- ATPD: located in, HDA PMID:14729914; HDA PMID:15322131; IEA
- atpE: located in, HDA PMID:14729914; HDA PMID:15322131; IEA
- atpF: located in, HDA PMID:14729914; HDA PMID:15322131; IEA
- atpH: located in, HDA PMID:14729914; HDA PMID:15322131; IEA
- atpI: located in, HDA PMID:14729914; HDA PMID:15322131; IEA
- ATPQ: located in, HDA PMID:14729914
- CA1: located in, HDA PMID:15322131
- CA2: located in, HDA PMID:15322131
- CAB1: is active in, IBA | located in, HDA PMID:14729914; HDA PMID:15322131; IEA
- CAB2: is active in, IBA | located in, HDA PMID:14729914; HDA PMID:15322131; IEA
- CAB3: is active in, IBA | located in, HDA PMID:14729914; HDA PMID:15322131; IEA
- CAO: located in, HDA PMID:15322131
- CaS: located in, HDA PMID:14729914; HDA PMID:15322131; IEA
- CB5-E: located in, HDA PMID:15322131
- CCB3: located in, HDA PMID:14729914; IEA
- CDS4: is active in, IBA | located in, IMP PMID:20442275
- CDS5: is active in, IBA | located in, IMP PMID:20442275
- CEST: is active in, IBA | located in, HDA PMID:14729914; HDA PMID:15322131; IEA
- CHL: located in, HDA PMID:15322131
- CHLM: located in, IDA PMID:11784318; IEA
- CIP111: located in, HDA PMID:15322131
- CLC-E: is active in, IBA | located in, IDA PMID:17872921
- CLPC1: located in, HDA PMID:15322131
- clpP (ATP-dependent Clp protease proteolytic subunit): located in, IDA PMID:11278690
- CLPP4: located in, IDA PMID:11278690
- COR314-TM2: is active in, IBA | located in, IDA PMID:18643950
- COR413IM1 (COLD REGULATED 314 INNER MEMBRANE 1): is active in, IBA | located in, IDA PMID:18643950; ISS PMID:12746512
- COX6B: located in, HDA PMID:14729914
- CPN20 (chaperonin 20): located in, HDA PMID:14729914
- CRD1: is active in, IBA | located in, IDA PMID:14673103; HDA PMID:15322131; IEA
- CRR6: located in, IDA PMID:16648216
- CYP38: located in, HDA PMID:15322131
- DAC: located in, HDA PMID:14729914; HDA PMID:15322131
- DEG1: is active in, IBA | located in, IDA PMID:21877139; IDA PMID:9507020; IEA
- DEG11: located in, HDA PMID:14729914
- DEG2 (DEGP protease 2): located in, IDA PMID:11179216; IEA
- DL1 (dynamin-like protein): located in, IDA PMID:9463364
- EDA3: located in, HDA PMID:14729914
- EGY2: located in, HDA PMID:15322131
- ELIP1: is active in, IBA | located in, IDA PMID:10725357; IEA
- ELIP2: is active in, IBA | located in, IDA PMID:10725357; IEA
- emb1211: located in, HDA PMID:15322131
- EMB3113: located in, HDA PMID:14729914
- EMB3119: located in, HDA PMID:15322131
- EMB3126: located in, HDA PMID:15322131
- EMB3144: is active in, IBA | located in, IDA PMID:24964212; IEA
- ENH1 (rubredoxin family protein): located in, HDA PMID:14729914; HDA PMID:15322131
- FER1 (ferretin 1): located in, HDA PMID:14729914
- FIB: located in, HDA PMID:14729914; HDA PMID:15322131
- FIB4: located in, HDA PMID:14729914; HDA PMID:15322131
- FLU: located in, HDA PMID:15322131; IEA
- FNR1: located in, IDA; HDA PMID:14729914; HDA PMID:15322131; IEA
- FNR2: located in, IDA; HDA PMID:14729914; HDA PMID:15322131; IEA
- FTSH1: is active in, IBA | located in, IDA PMID:10849347; HDA PMID:15322131; IEA
- ftsh10: located in, HDA PMID:15322131
- ftsh3: located in, HDA PMID:15322131
- FTSH8: is active in, IBA | located in, HDA PMID:14729914; HDA PMID:15322131; IEA
- FTSZ1-1 (homolog of bacterial cytokinesis Z-ring protein FTSZ 1-1): colocalizes with, IDA PMID:17725544; IBA | located in, IEA
- FTSZ2-1: colocalizes with, ISS | located in, IEA
- FTSZ2-2: colocalizes with, ISS | located in, IEA
- G4: located in, TAS PMID:8552034
- GAPA: located in, HDA PMID:15322131
- GAPB: located in, HDA PMID:15322131
- GPX1: located in, HDA PMID:15322131
- GS2: located in, HDA PMID:15322131
- HBP5: located in, HDA PMID:15322131
- HCF106: is active in, IBA | located in, HDA PMID:15322131; IEA
- HCF136: located in, HDA PMID:14729914; HDA PMID:15322131
- HCF164 (Thioredoxin superfamily protein): is active in, IBA | located in, IDA PMID:11701887; HDA PMID:15322131; IEA
- KEA3: is active in, IBA | located in, IDA PMID:25451040; IEA
- LHB1B1 (light-harvesting chlorophyll-protein complex II subunit B1): located in, HDA PMID:14729914; HDA PMID:15322131; IEA
- LHB1B2 (photosystem II light harvesting complex protein B1B2): is active in, IBA | located in, HDA PMID:14729914; HDA PMID:15322131; IEA
- LHCA1: is active in, IBA | located in, IDA PMID:10818090; HDA PMID:14729914; HDA PMID:15322131; IEA
- LHCA2: is active in, IBA | located in, IDA PMID:10818090; HDA PMID:14729914; HDA PMID:15322131; IEA
- LHCA3: is active in, IBA | located in, IDA PMID:10818090; HDA PMID:14729914; HDA PMID:15322131; IEA
- LHCA4 (light-harvesting chlorophyll-protein complex I subunit A4): is active in, IBA | located in, IDA PMID:10818090; HDA PMID:14729914; HDA PMID:15322131; IEA
- Lhca5: is active in, IBA | located in, HDA PMID:14729914; IDA PMID:15356385; IEA
- LHCB2.1: is active in, IBA | located in, HDA PMID:14729914; HDA PMID:15322131; IDA PMID:23995216; IEA
- LHCB2.2: is active in, IBA | located in, HDA PMID:14729914; HDA PMID:15322131; IDA PMID:23995216; IEA
- LHCB2.3: is active in, IBA | located in, HDA PMID:14729914; HDA PMID:15322131; IDA PMID:23995216; IEA
- LHCB3: is active in, IBA | located in, HDA PMID:14729914; HDA PMID:15322131; IEA
- LHCB4.1: is active in, IBA | located in, HDA PMID:14729914; HDA PMID:15322131; IEA
- LHCB4.2: is active in, IBA | located in, HDA PMID:14729914; HDA PMID:15322131; IEA
- LHCB4.3: is active in, IBA | located in, HDA PMID:14729914; HDA PMID:15322131; IEA
- LHCB5: is active in, IBA | located in, HDA PMID:14729914; HDA PMID:15322131; IEA
- LHCB6: located in, HDA PMID:14729914; HDA PMID:15322131; IEA
- LIL3:1 (Chlorophyll A-B binding family protein): is active in, IBA | located in, HDA PMID:15322131; IDA PMID:25808681; IEA
- LIL3:2: is active in, IBA | located in, HDA PMID:15322131; IDA PMID:25808681; IEA
- LOX2: located in, HDA PMID:14729914; HDA PMID:15322131
- LQY1: located in, HDA PMID:15322131; IEA
- MAPR3: located in, HDA PMID:15322131
- MFP1: located in, IDA PMID:12930969; HDA PMID:15322131; IEA
- NCED2 (nine-cis-epoxycarotenoid dioxygenase 2): located in, IDA PMID:12834401
- NCED3: located in, IDA PMID:12834401
- NCED6: located in, IDA PMID:12834401
- NCLPP7: located in, IDA PMID:11278690
- ndhE: located in, HDA PMID:14729914; IEA
- ndhH: located in, HDA PMID:15322131; IEA
- ndhI: located in, HDA PMID:14729914; IEA
- NdhL: is active in, IBA | located in, IDA PMID:18388109; IEA
- NdhM: located in, TAS PMID:15608332; IEA
- NdhN: located in, HDA PMID:14729914; TAS PMID:15608332; IEA
- NdhO: located in, HDA PMID:15322131; TAS PMID:15608332; IEA
- NdhS: is active in, IBA | located in, HDA PMID:15322131; IMP PMID:21505067; IEA
- NdhT: is active in, IBA | located in, IMP PMID:21505067; IEA
- NdhU: located in, HDA PMID:15322131; IMP PMID:21505067; IEA
- NIP1: located in, IDA PMID:18567673
- NIP2: is active in, IBA | located in, IDA PMID:18567673; IEA
- NPQ4: is active in, IBA | located in, HDA PMID:14729914; HDA PMID:15322131; IEA
- OCT4: located in, HDA PMID:14729914
- OEP6: located in, HDA PMID:14729914; HDA PMID:15322131
- OHP: is active in, IBA | located in, IDA PMID:10794534; HDA PMID:14729914; IDA PMID:29438089; IEA
- OHP2: is active in, IBA | located in, IDA PMID:12805611; HDA PMID:14729914; HDA PMID:15322131; IDA PMID:29438089; 1 more
- PAA2: located in, IDA PMID:15772282; IEA
- PDE149: is active in, IBA | located in, IDA PMID:18429937; IEA
- PDE329: is active in, IBA | located in, IDA PMID:28522455; IEA
- PDE334: located in, HDA PMID:14729914; HDA PMID:15322131
- petA (cytochrome f): located in, HDA PMID:14729914; HDA PMID:15322131; IEA
- petB: located in, HDA PMID:14729914; HDA PMID:15322131; IEA
- PETC: located in, TAS PMID:12040099; HDA PMID:14729914; HDA PMID:15322131; IEA
- petD: located in, HDA PMID:14729914; HDA PMID:15322131; IEA
- PGL34: located in, HDA PMID:15322131
- PGR5: located in, HDA PMID:14729914; IEA
- PGR5-LIKE A: located in, HDA PMID:14729914; HDA PMID:15322131; IEA
- PGRL1B (PGR5-like B): located in, HDA PMID:15322131; IEA
- PHT4;1: located in, IDA PMID:18353780; IEA
- PLAT1: located in, HDA PMID:14729914; HDA PMID:15322131
- PLSP1: is active in, IBA | located in, HDA PMID:15322131; IDA PMID:16275749; IEA
- PnsB1: is active in, IBA | located in, IDA PMID:18785996; IDA PMID:18974055; IEA
- PnsB2: located in, IDA PMID:18785996; IDA PMID:18974055; IEA
- PnsB3: is active in, IBA | located in, IDA PMID:18785996; IEA
- PnsB4: is active in, IBA | located in, HDA PMID:15322131; IDA PMID:18535009; IEA
- PnsB5: located in, HDA PMID:15322131
- PnsL1: is active in, IBA | located in, HDA PMID:14729914; HDA PMID:15322131; IEA
- PnsL2: located in, HDA PMID:14729914; HDA PMID:15322131; IEA
- PnsL3: located in, HDA PMID:14729914; HDA PMID:15322131; IEA
- PnsL4: located in, HDA PMID:14729914; HDA PMID:15322131
- Pnsl5: located in, HDA PMID:15322131; IEA
- POR C (protochlorophyllide oxidoreductase C): located in, HDA PMID:15322131
- PORB (protochlorophyllide oxidoreductase B): located in, HDA PMID:15322131; IEA
- PPD1: is active in, IBA | located in, HDA PMID:14729914
- PPD5 (PsbP domain protein (Mog1/PsbP/DUF1795-like photosystem II reaction center PsbP family protein)): is active in, IBA | located in, HDA PMID:15322131
- PRK: located in, HDA PMID:15322131
- PRXQ: is active in, IBA | located in, IDA PMID:16507087
- psaA (photosystem I P700 chlorophyll a apoprotein A1): located in, HDA PMID:14729914; HDA PMID:15322131; IEA
- psaB (photosystem I P700 chlorophyll a apoprotein A2): located in, HDA PMID:14729914; HDA PMID:15322131; IEA
- psaC: located in, HDA PMID:14729914; HDA PMID:15322131; IEA
- PSAD-1: located in, HDA PMID:14729914; HDA PMID:15322131; IEA
- PSAD-2: located in, HDA PMID:14729914; HDA PMID:15322131; IEA
- PSAE-1: located in, HDA PMID:14729914; HDA PMID:15322131; IEA
- PSAE-2: located in, HDA PMID:14729914; HDA PMID:15322131; IEA
- PSAF: located in, HDA PMID:14729914; HDA PMID:15322131; IEA
- PSAG: located in, HDA PMID:14729914; HDA PMID:15322131; IDA PMID:16045770; IDA PMID:16478728; 1 more
- PSAH-1: located in, HDA PMID:14729914; HDA PMID:15322131; IEA
- PSAH2: located in, HDA PMID:14729914; HDA PMID:15322131; IEA
- psaJ: located in, HDA PMID:14729914; IEA
- PSAK: located in, HDA PMID:14729914; HDA PMID:15322131; IEA
- PSAL: located in, HDA PMID:14729914; HDA PMID:15322131
- PSAN (photosystem I reaction center subunit PSI-N, chloroplast, putative / PSI-N, putative (PSAN)): located in, HDA PMID:14729914; HDA PMID:15322131; IEA
- PSB27: located in, HDA PMID:14729914; HDA PMID:15322131; IEA
- PSB28: located in, HDA PMID:14729914; HDA PMID:15322131; IEA
- PSB29 (photosystem II reaction center PSB29 protein): located in, HDA PMID:15322131
- psbA: located in, HDA PMID:14729914; HDA PMID:15322131; IEA
- psbB (photosystem II 47 kDa protein): located in, HDA PMID:14729914; HDA PMID:15322131; IEA
- psbC: located in, HDA PMID:14729914; HDA PMID:15322131; IEA
- psbD (photosystem II protein D2): located in, HDA PMID:14729914; HDA PMID:15322131; IEA
- psbE: located in, HDA PMID:14729914; HDA PMID:15322131; IEA
- psbF: located in, HDA PMID:14729914; IEA
- psbH: located in, HDA PMID:14729914; HDA PMID:15322131; IEA
- psbL: located in, HDA PMID:14729914; HDA PMID:15322131; IEA
- PSBO1: located in, HDA PMID:14729914; HDA PMID:15322131; IEA
- PSBO2: located in, HDA PMID:14729914; HDA PMID:15322131; IEA
- PSBP-1: is active in, IBA | located in, HDA PMID:14729914; HDA PMID:15322131
- PSBP-2: located in, HDA PMID:14729914
- PSBQ-2: located in, HDA PMID:14729914; HDA PMID:15322131; IEA
- PSBQA: located in, HDA PMID:14729914; HDA PMID:15322131; IEA
- PSBR: located in, HDA PMID:14729914; HDA PMID:15322131; IEA
- psbT: located in, HDA PMID:14729914; IEA
- PSBW: located in, HDA PMID:14729914; IEA
- PSBX: located in, HDA PMID:14729914
- PSBY: located in, HDA PMID:14729914; IEA
- psbZ: located in, HDA PMID:14729914; IEA
- PSI-P (photosystem I P subunit): is active in, IBA | located in, HDA PMID:14729914; HDA PMID:15322131; IEA
- PSRP2: located in, HDA PMID:14729914
- PSRP3/1: located in, HDA PMID:14729914
- PSRP5: located in, HDA PMID:14729914
- PTAC16: located in, HDA PMID:15322131; IDA PMID:21877139; IEA
- PTAC4: located in, HDA PMID:15322131; IEA
- PTAC5: located in, HDA PMID:15322131
- RABE1b: located in, HDA PMID:15322131
- rbcL: located in, HDA PMID:15322131
- RBCS1A: located in, HDA PMID:15322131
- RBP31 (31-kDa RNA binding protein): located in, HDA PMID:14729914; HDA PMID:15322131
- RCA: located in, HDA PMID:14729914; HDA PMID:15322131
- ROC4: located in, HDA PMID:15322131
- RPL12-A: located in, HDA PMID:14729914; HDA PMID:15322131
- RPL12-C (ribosomal protein L12-C): located in, HDA PMID:14729914; HDA PMID:15322131
- RPL4: located in, HDA PMID:15322131
- SCO2: located in, IDA PMID:17921316; IEA
- SCY1: is active in, IBA | located in, IDA PMID:28213560; IEA
- SECE1 (secE/sec61-gamma protein transport protein): located in, HDA PMID:14729914; HDA PMID:15322131; IEA
- SEP1: is active in, IBA | located in, IDA PMID:10725357; IEA
- SEP2: is active in, IBA | located in, IDA PMID:10725357; IEA
- SPPA: is active in, IBA | located in, IDA PMID:11443110; IEA
- TAPX: located in, HDA PMID:15322131; IEA
- Tic20-V: located in, HDA PMID:14729914
- TIC40: located in, HDA PMID:15322131
- Tic62: is active in, IBA | located in, HDA PMID:15322131
- TL29: located in, HDA PMID:14729914; HDA PMID:15322131
- TLP18.3: located in, HDA PMID:14729914; HDA PMID:15322131; IEA
- TROL (thylakoid rhodanese-like protein): located in, HDA PMID:14729914; HDA PMID:15322131; IDA PMID:19682289; IEA
- TRX-M4: located in, HDA PMID:14729914
- TSA1: located in, HDA PMID:15322131
- VAR1: is active in, IBA | located in, IDA PMID:14630971; HDA PMID:14729914; HDA PMID:15322131; IEA
- VAR2: is active in, IBA | located in, IDA PMID:10849347; HDA PMID:14729914; HDA PMID:15322131; IDA PMID:8910594; 1 more
- YCF37 (homolog of Synechocystis YCF37): located in, HDA PMID:14729914; HDA PMID:15322131
- ZKT: located in, HDA PMID:15322131; IEA

Genes annotated directly: located in, IEA (94):
- ACD1 (Pheophorbide a oxygenase family protein with Rieske 2Fe-2S domain-containing protein)
- ACD2 (accelerated cell death 2 (ACD2))
- AGY1 (Albino or Glassy Yellow 1)
- AT1G27070 (5'-AMP-activated protein kinase-like protein)
- AT1G29310 (SecY protein transport family protein)
- AT1G49380 (cytochrome c biogenesis protein family)
- AT1G56500 (haloacid dehalogenase-like hydrolase family protein)
- AT1G65080 (Membrane insertion protein, OxaA/YidC with tetratricopeptide repeat domain-containing protein)
- AT1G67700 (multidrug resistance protein)
- AT1G78720 (SecY protein transport family protein)
- AT2G34250 (SecY protein transport family protein)
- AT2G34910 (root hair specific protein)
- AT2G45290 (Transketolase)
- AT2G45870 (Bestrophin-like protein)
- AT3G61320 (Bestrophin-like protein)
- AT3G61680 (alpha/beta-Hydrolases superfamily protein)
- AT4G11910 (STAY-GREEN-like protein)
- AT4G20190 (uncharacterized protein)
- AT4G35840 (RING/U-box superfamily protein)
- AT4G37230 (Photosystem II manganese-stabilising protein (PsbO) family)
- AT5G28450 (Chlorophyll A-B binding family protein)
- AT5G44660 (uncharacterized protein)
- AT5G59400 (PGR5-like A protein)
- ATPC2 (ATPase, F1 complex, gamma subunit protein)
- CCB1 (cofactor assembly of complex C)
- CCB4 (cofactor assembly of complex C)
- CcdA (cytochrome c biogenesis protein family)
- CCL (CCR-like protein)
- ccsA (cytochrome c biogenesis protein)
- CDF1
- CH1 (Pheophorbide a oxygenase family protein with Rieske 2Fe-2S domain-containing protein)
- CNBT1 (cyclic nucleotide-binding transporter 1)
- CPFTSY (signal recognition particle receptor protein, chloroplast (FTSY))
- CRR3 (chlororespiratory reduction 3)
- DRT112 (Cupredoxin superfamily protein)
- EMB3123 (PPR containing protein)
- FC1
- FC2
- FTSH11 (FTSH protease 11)
- FTSH12 (FTSH protease 12)
- FZL (FZO-like protein)
- GDC1 (Ankyrin repeat family protein)
- GGR (geranylgeranyl reductase)
- HCF173 (high chlorophyll fluorescence phenotype 173)
- HCF208 (chaperone (DUF2930))
- HCF244 (NAD(P)-binding Rossmann-fold superfamily protein)
- IM (Alternative oxidase family protein)
- IRT3 (iron regulated transporter 3)
- LON4 (lon protease 4)
- LPA1 (tetratricopeptide repeat (TPR)-containing protein)
- LTO1 (NAD(P)H dehydrogenase (quinone)s)
- NCED5 (nine-cis-epoxycarotenoid dioxygenase 5)
- NDF5 (NDH-dependent cyclic electron flow 5)
- ndhA (NADH dehydrogenase subunit 1)
- ndhB (NADH dehydrogenase subunit 2)
- ndhC (NADH dehydrogenase subunit 3)
- ndhD (NADH dehydrogenase subunit 4)
- ndhF (NADH dehydrogenase subunit 5)
- ndhG (NADH dehydrogenase subunit 6)
- ndhJ (NADH dehydrogenase subunit J)
- ndhK (NADH dehydrogenase subunit K)
- NOL (NYC1-like protein)
- NPQ1 (non-photochemical quenching 1)
- NYC1 (NAD(P)-binding Rossmann-fold superfamily protein)
- NYE1 (non-yellowing 1)
- PAM68 (PAM68-like protein (DUF3464))
- PETE1 (plastocyanin 1)
- petG (cytochrome b6/f complex subunit V)
- petL (cytochrome b6/f complex subunit VI)
- petN (cytochrome b6/f complex subunit VIII)
- PPH (pheophytinase)
- PQL3 (PsbQ-like 3)
- psaI (photosystem I subunit VIII)
- PSAO (photosystem I subunit O)
- psbI (photosystem II protein I)
- psbJ (photosystem II protein J)
- psbK (photosystem II protein K)
- psbM (photosystem II protein M)
- psbN (photosystem II protein N)
- PSBTN (photosystem II subunit T)
- RFNR1 (root FNR 1)
- RFNR2 (root FNR 2)
- RPE (D-ribulose-5-phosphate-3-epimerase)
- RSH4 (root hair specific 4)
- SCY2 (SecY protein transport family protein)
- STN7 (Serine/Threonine kinase domain protein)
- TAAC (thylakoid ATP/ADP carrier)
- ycf3 (photosystem I assembly protein Ycf3)
- ycf4 (photosystem I assembly protein Ycf4)
- YLMG1-1 (YGGT family protein)
- YLMG1-2 (YGGT family protein)
- YLMG2 (YGGT family protein)
- ZIP4
- ZIP6 (ZIP metal ion transporter family)

Genes annotated directly: is active in, IBA | located in, IEA (7):
- AT1G76570 (Chlorophyll A-B binding family protein)
- FTSH6 (FTSH protease 6)
- ftsh7 (FTSH protease 7)
- ftsh9 (FTSH protease 9)
- Lhca6 (PSI type II chlorophyll a/b-binding protein (Lhca2*1))
- Plsp2A (Peptidase S24/S26A/S26B/S26C family protein)
- TPP (thylakoid processing peptide)

Genes annotated directly: is active in, IBA (10):
- PPD6 (thylakoid lumenal protein (Mog1/PsbP/DUF1795-like photosystem II reaction center PsbP family protein))
- AT3G63540 (thylakoid lumenal protein (Mog1/PsbP/DUF1795-like photosystem II reaction center PsbP family protein))
- AT3G02450 (cell division protein ftsH)
- PTAC3 (plastid transcriptionally active 3)
- AT2G28605 (Photosystem II reaction center PsbP family protein)
- AT1G77090 (thylakoid lumenal protein (Mog1/PsbP/DUF1795-like photosystem II reaction center PsbP family protein))
- AT3G12345 (FKBP-type peptidyl-prolyl cis-trans isomerase)
- PPL1 (PsbP-like protein 1)
- emb2458 (FtsH extracellular protease family)
- AT3G05410 (Photosystem II reaction center PsbP family protein)
